Curated Gene Ontology annotations of one organism
Evidence codes: EXP inferred from experiment; IDA direct assay; IPI physical interaction

carbon fixation (biological process, GO:0015977)
- acsC (Corrinoid/iron-sulfur protein large subunit): involved in, IDA PMID:22419154
- acsD (Corrinoid/iron-sulfur protein small subunit): involved in, IDA PMID:22419154
- acsE (5-methyltetrahydrofolate:corrinoid/iron-sulfur protein co-methyltransferase): involved in, IDA PMID:7928975; involved in, IDA PMID:17172470; involved in, IDA PMID:22419154

4 iron, 4 sulfur cluster binding (molecular function, GO:0051539)
- acsC: enables, IDA PMID:22419154

calcium ion binding (molecular function, GO:0005509)
- acsE: enables, IDA PMID:17172470; enables, IDA PMID:22419154

cobalamin binding (molecular function, GO:0031419)
- acsC: enables, IDA PMID:22419154

formate dehydrogenase (NADP+) activity (molecular function, GO:0047899)
- fdhB (NADP(+)-dependent formate dehydrogenase subunit beta): enables, EXP PMID:1132514; enables, EXP PMID:6311213; enables, EXP PMID:4147651
- fdhA (NADP(+)-dependent formate dehydrogenase subunit alpha): enables, EXP PMID:4147651; enables, EXP PMID:1132514; enables, EXP PMID:6311213

methyltransferase activity (molecular function, GO:0008168)
- acsE: enables, IDA PMID:7928975; enables, IDA PMID:17172470; enables, IDA PMID:22419154

protein binding (molecular function, GO:0005515)
- acsC: enables, IPI with UniProtKB:Q46389 PMID:22419154; enables, IPI with UniProtKB:Q07341 PMID:22419154
- acsD: enables, IPI with UniProtKB:Q46389 PMID:22419154; enables, IPI with UniProtKB:Q07340 PMID:22419154
- acsE: enables, IPI with UniProtKB:Q07340 PMID:22419154; enables, IPI with UniProtKB:Q07341 PMID:22419154

Organism: Neomoorella thermoacetica
